phosphatidylcholine lysophospholipase A1 activity
Saccharomyces cerevisiae S288C, Gene Ontology annotations

Catalysis of the reaction: a 1-acyl-sn-glycero-3-phosphocholine + H2O = a fatty acid + H+ + sn-glycerol 3-phosphocholine.

Identifier: GO:0004622
Synonyms: phosphatidylcholine lysophospholipase A1-type activity
Parent terms: is a lysophospholipase A1 activity
Aspect: molecular function
Evidence codes: EXP inferred from experiment; IBA biological aspect of ancestor; IDA direct assay; IEA electronic annotation; IMP mutant phenotype

Genes annotated directly (6):
- FSH1 (putative serine hydrolase): enables, IDA (has input lysophosphatidylserine 18:1(1-)) PMID:32920715
- LPL1 (putative hydrolase): enables, IDA (has input phosphatidylethanolamine 38:0 zwitterion) PMID:25014274; IMP (has input phosphatidylethanolamine 38:0 zwitterion) PMID:25014274; IBA
- NTE1 (lysophospholipase): enables, IDA PMID:15044461; IEA; IBA
- PLB1 (lysophospholipase): enables, EXP PMID:10497163; IMP PMID:8051052; IEA
- PLB2 (lysophospholipase): enables, IDA PMID:10497163; IMP PMID:10497163; IEA
- PLB3 (lysophospholipase): enables, IMP PMID:10497163; IEA
